Organism: Homo sapiens
Source: Harmonizome dataset CTD Gene-Chemical Interactions
Set type: chemical
Association: gene-chemical associations by manual literature curation
Measurement: association by literature curation

Genes (18):
- AR (androgen receptor)
- AHR (aryl hydrocarbon receptor)
- POU5F1 (POU class 5 homeobox 1)
- NQO1 (NAD(P)H quinone dehydrogenase 1)
- CYP1A1 (cytochrome P450 family 1 subfamily A member 1)
- GSTM1 (glutathione S-transferase mu 1)
- IGHE (immunoglobulin heavy constant epsilon)
- CYP2D6 (cytochrome P450 family 2 subfamily D member 6 (gene/pseudogene))
- TNF (tumor necrosis factor)
- ESR1 (estrogen receptor 1)
- EGR1 (early growth response 1)
- ESR2 (estrogen receptor 2)
- CYP2E1 (cytochrome P450 family 2 subfamily E member 1)
- CYP1A2 (cytochrome P450 family 1 subfamily A member 2)
- CYP1B1 (cytochrome P450 family 1 subfamily B member 1)
- PARP1 (poly(ADP-ribose) polymerase 1)
- ICAM1 (intercellular adhesion molecule 1)
- GJB1 (gap junction protein beta 1)

Gene set: phenanthrene
A polycyclic aromatic hydrocarbon composed of three fused benzene rings which takes its name from the two terms 'phenyl' and 'anthracene.' (Chemical Entities of Biological Interest Ontology, CHEBI_28851)
Link: http://ctdbase.org/detail.go?type=chem&acc=C031181
